tumor necrosis factor binding (GO:0043120)
Mus musculus, miEAA, GO Annotations indirect mature

microRNAs (11):
mmu-miR-1941-5p, mmu-miR-3069-3p, mmu-miR-3095-3p, mmu-miR-3102-3p, mmu-miR-324-5p, mmu-miR-340-5p, mmu-miR-377-3p, mmu-miR-378a-3p, mmu-miR-466l-3p, mmu-miR-511-5p, mmu-miR-92a-2-5p
